Organism: Mus musculus
Source: Gene Ontology annotations
Aspect: biological process
Evidence codes: IEA electronic annotation; ISO sequence orthology

Genes annotated directly (1):
- Kcne3 (potassium voltage-gated channel, Isk-related subfamily, gene 3): involved in, IEA; ISO

GO term: negative regulation of membrane repolarization during ventricular cardiac muscle cell action potential
Any process that stops, prevents or reduces the frequency, rate or extent of membrane repolarization during ventricular cardiac muscle cell action potential.
Identifier: GO:1905025
Synonyms: down regulation of membrane repolarization during ventricular cardiac muscle cell action potential; down-regulation of membrane repolarization during ventricular cardiac muscle cell action potential; downregulation of membrane repolarization during ventricular cardiac muscle cell action potential
Parent terms: is a regulation of membrane repolarization during ventricular cardiac muscle cell action potential; is a negative regulation of membrane repolarization during cardiac muscle cell action potential
Regulates: negatively regulates membrane repolarization during ventricular cardiac muscle cell action potential
